Set: Eccrine mucinous carcinoma
Species: Homo sapiens
Database: Enrichr library Rare Diseases AutoRIF ARCHS4 Predictions
Set type: genes associated with a disease
Resource: https://amp.pharm.mssm.edu/geneshot/

Genes (200):
ST3GAL4, A1BG, C8A, GRHL2, CCL17, SLC25A29, ULK3, ZNF750, GATA4, RREB1, ELF5, DCT, FAM30B, TRPM4, MAT1A, C8B, CFHR2, KRT27, CAPNS2, NECTIN4, ADH1C, TAT, CYP2E1, NOL4L, ABO,
CST6, SEPTIN6, CD1E, ABCB11, MMP12, ITGA9, MYO5C, C9, NPR1, KRTAP4-7, ARMH1, BICDL2, MLANA, RDH16, CALML5, ELOVL3, CLEC10A, ALDH3B2, KRT71, TINCR, KRTAP9-3, PROM2, CYP4A11, KPLCE, SPRR4,
CLDN4, ABCC5, TJP3, VAV3, HP, REEP6, CFHR3, KRTAP1-1, CDH1, ZNF812P, AZGP1P1, XBP1, LYL1, CFHR4, ETV6, EPN3, KRT35, NPDC1, EFHD1, CERKL, SPG7, GTF2IRD2B, GSE1, NOXA1, POF1B,
ADH1B, PSAPL1, AC006116.14, BCAS3, PTPRU, ALOX15, KRT33B, CERS4, HAO2, STAG3L3, KRT25, ABCA6, HHEX, AFM, TMT1A, SLC27A5, CYTL1, DGAT2L6, GLYAT, AADACL3, CYP4A22, BNIPL, PSORS1C2, OTOR, CDH19,
PRSS57, KRT1, F9, GRAMD4, CAT, CLDN3, ACSS1, KRT74, GHR, MGP, TFR2, MBL2, AGXT, HSD17B6, KRT77, COL22A1, RHPN1, SERPING1, ITIH6, GOLGA8N, MTND4P20, EGFL7, C3P1, LMO2, SPINK2,
BIRC7, HR, KRT2, AADACL2, KRT79, CLEC4M, IQANK1, VCX3A, VSIG8, CAMSAP3, MUCL1, DPYS, CFHR5, HMG20B, LORICRIN, PM20D1, TCHH, NOTCH4, ZBTB7C, PROM1, SEC14L6, MAGEB3, P2RX2, ITIH4, ARSD,
CDHR1, BPIFC, SLC27A3, ZBTB42, CYP2C9, ZNF571, JUP, STARD10, ERBB3, MIA, KRT83, SERHL2, FLG2, CPXM1, DSG1, IQGAP2, ESRP2, ADH4, ITIH1, SPNS2, APOF, FMO3, MLPH, TYR, CPT1A,
MPZ, CYP2C8, TMEM26, SLC52A3, KRT85, ADH1A, CBFA2T3, GGT6, AZGP1, CRHBP, MACROH2A1, BDH1, PLA2G4F, FAM30C, CD1B, ERG, GCSAML, ZFP36L2, LGALS7B, SPN, PXMP4, ST14, AWAT2, BAHCC1, GJB1
